Organism: Danio rerio
Source: FishEnrichr library Phenotype GeneRIF
Set type: genes linked to the term through PubMed papers that mention both

Genes (10):
akt2, cfdp1, gpc4, hamp, kif5ba, mef2ca, pth4, wls, wnt5b, wnt9a

Gene list: regulation of ossification
